Gene list: iib
Species: Homo sapiens
Database: Harmonizome dataset GeneRIF Biological Term Annotations
Set type: biological term
Association: gene-biological term associations from literature-supported statements describing functions of genes
Measurement: association by literature curation

Genes (41):
- CTNNBIP1 (catenin beta interacting protein 1)
- TNFRSF1A (TNF receptor superfamily member 1A)
- GJA1 (gap junction protein alpha 1)
- GTF2B (general transcription factor IIB)
- COL1A2 (collagen type I alpha 2 chain)
- MYH14 (myosin heavy chain 14)
- APP (amyloid beta precursor protein)
- ACVR2A (activin A receptor type 2A)
- TRPM7 (transient receptor potential cation channel subfamily M member 7)
- ITGA2B (integrin subunit alpha 2b)
- TBP (TATA-box binding protein)
- TACSTD2 (tumor associated calcium signal transducer 2)
- PRKCZ (protein kinase C zeta)
- ITGB3 (integrin subunit beta 3)
- MYH10 (myosin heavy chain 10)
- ACVR2B (activin A receptor type 2B)
- LPL (lipoprotein lipase)
- INHBA (inhibin subunit beta A)
- COL10A1 (collagen type X alpha 1 chain)
- SLC34A2 (solute carrier family 34 member 2)
- VAV3 (vav guanine nucleotide exchange factor 3)
- FCGR2B (Fc gamma receptor IIb)
- MYH9 (myosin heavy chain 9)
- TRPM6 (transient receptor potential cation channel subfamily M member 6)
- PTGS2 (prostaglandin-endoperoxide synthase 2)
- TSC2 (TSC complex subunit 2)
- TLR2 (toll like receptor 2)
- SGK1 (serum/glucocorticoid regulated kinase 1)
- TSC1 (TSC complex subunit 1)
- CDH3 (cadherin 3)
- BMP7 (bone morphogenetic protein 7)
- BMPR2 (bone morphogenetic protein receptor type 2)
- ESR2 (estrogen receptor 2)
- BAX (BCL2 associated X, apoptosis regulator)
- MOGS (mannosyl-oligosaccharide glucosidase)
- AQP4 (aquaporin 4)
- BCL2 (BCL2 apoptosis regulator)
- NEDD4L (NEDD4 like E3 ubiquitin protein ligase)
- MMP9 (matrix metallopeptidase 9)
- CAPN3 (calpain 3)
- PAK1 (p21 (RAC1) activated kinase 1)
